GO term: G-protein beta/gamma-subunit complex binding
Species: Candida parapsilosis CDC317
Database: Gene Ontology annotations
Description: Binding to a complex of G-protein beta/gamma subunits.
Identifier: GO:0031683
Parent terms: is a protein-containing complex binding
Aspect: molecular function
Evidence codes: IEA electronic annotation

Genes annotated directly (2):
- CAG1 (guanine nucleotide-binding protein subunit alpha): enables, IEA
- GPA2 (guanine nucleotide-binding protein subunit alpha): enables, IEA
